protein-cysteine methyltransferase activity
Drosophila melanogaster, Gene Ontology annotations

Catalysis of the reaction: L-cysteinyl-[protein] + S-adenosyl-L-methionine = H+ + S-adenosyl-L-homocysteine + S-methyl-L-cysteinyl-[protein].

Identifier: GO:0106363
Synonyms: protein cysteine methylase activity; protein cysteine methyltransferase activity
Parent terms: is a S-methyltransferase activity; is a protein methyltransferase activity; is a S-adenosylmethionine-dependent methyltransferase activity
Aspect: molecular function
Evidence codes: IDA direct assay; IEA electronic annotation

Genes annotated directly (1):
- trx (trithorax): enables, IDA PMID:24235145; IEA
